Gene list: Increased Susceptibility To Herpesvirales Infection MP:0020916
Species: Mus musculus
Database: Enrichr library MGI Mammalian Phenotype Level 4 2024
Set type: genes associated with a phenotype
Resource: http://www.informatics.jax.org/

Genes (47):
Tyrobp, Gzmm, Zcchc3, Cd8a, Tlr9, Il12a, Hcfc2, Plcg2, Tap1, Irf7, Ifne, Nedd9, Tlr3, Ifnar1, Flt3, Mbtps1, Kcnj8, Cxcl10, Atf2, Trim14, Ticam1, Lyst, HLA-E, Foxn1, Pycard,
Pik3cd, Jak3, Dtnbp1, Cxcr2, Stat1, Zdhhc1, Agbl4, Usp20, Myd88, Ifnar2, Prf1, Agbl5, Ptprc, Eif2ak4, Dicer1, Ifngr1, Zbp1, Sting1, Cgas, Irf1, Unc93b1, Ifng
